Organism: Homo sapiens
Source: Enrichr library Rummagene signatures
Set type: gene sets mined from supplementary tables of open-access papers
Resource: https://rummagene.com/

Labelled down (19):
ANXA2P2, ABCG1, ADAMTS9, CLEC3B, TLL2, ADAMTS2, JAM2, LGMN, SESN1, LOX, ANXA2, PDCD4, OSBPL7, AREG, TGFBI, COL11A1, RECK, ACAD8, PEX7

Set: PMC9538974-JCB 202111137 TableS3.xlsx-AD16 EX527 Down Genes GO BP-Unnamed 43
Study: PMC9538974
